negative regulation of Rho protein signal transduction
Homo sapiens, Gene Ontology annotations

Any process that stops, prevents, or reduces the frequency, rate or extent of Rho protein signal transduction.

Identifier: GO:0035024
Synonyms: down regulation of Rho protein signal transduction; down-regulation of Rho protein signal transduction; downregulation of Rho protein signal transduction
Parent terms: is a regulation of Rho protein signal transduction; is a negative regulation of small GTPase mediated signal transduction
Regulates: negatively regulates Rho protein signal transduction
Aspect: biological process
Evidence codes: IBA biological aspect of ancestor; IDA direct assay; IEA electronic annotation; IMP mutant phenotype; ISS sequence or structural similarity

Genes annotated directly (21):
- KANK1 (KN motif and ankyrin repeat domains 1): involved in, IMP PMID:18458160
- RASIP1 (Ras interacting protein 1): involved in, IMP (occurs in endothelial cell of umbilical vein) PMID:26780829; IBA
- ABL2 (ABL proto-oncogene 2, non-receptor tyrosine kinase): acts upstream of or within, ISS (occurs in hippocampal neuron)
- TNFAIP1 (TNF alpha induced protein 1): involved in, IMP PMID:19782033; IBA
- MIR223 (microRNA 223): involved in, IDA (has input RHOB; occurs in smooth muscle cell of the pulmonary artery; part of response to hypoxia) PMID:27121304
- KCTD13 (potassium channel tetramerization domain containing 13): involved in, IMP PMID:19782033; ISS; IBA; IEA
- DLC1 (DLC1 Rho GTPase activating protein): involved in, IMP PMID:16951145
- RIPOR1 (RHO family interacting cell polarization regulator 1): involved in, IMP PMID:25588844
- KCTD10 (potassium channel tetramerization domain containing 10): involved in, IBA
- CCDC125 (coiled-coil domain containing 125): involved in, IDA PMID:19787194; IBA
- MYOC (myocilin): involved in, IDA PMID:17984096
- CUL3 (cullin 3): involved in, IMP PMID:19782033
- CHORDC1 (cysteine and histidine rich domain containing 1): involved in, IEA
- ARHGAP30 (Rho GTPase activating protein 30): involved in, IDA PMID:21565175
- SCAI (suppressor of cancer cell invasion): involved in, ISS; IBA; IEA
- MIR21 (microRNA 21): involved in, IDA (has input RHOB; occurs in endothelial cell) PMID:21347332
- RIPOR2 (RHO family interacting cell polarization regulator 2): involved in, IMP PMID:23241886; ISS
- FLCN (folliculin): involved in, IMP (has input RHOA) PMID:22965878
- ITGA3 (integrin subunit alpha 3): acts upstream of or within, ISS (occurs in hippocampal neuron)
- HEG1 (heart development protein with EGF like domains 1): involved in, IMP (occurs in endothelial cell of umbilical vein; negatively regulates stress fiber assembly) PMID:26780829
- ARHGAP35 (Rho GTPase activating protein 35): acts upstream of or within, ISS (occurs in hippocampal neuron)
